# medium-chain fatty acid catabolic process (GO:0051793)

Organism: Mus musculus
Source: miEAA, GO Annotations indirect mature

microRNAs (4):
- mmu-miR-19a-3p
- mmu-miR-19b-3p
- mmu-miR-340-5p
- mmu-miR-669n
